ceramide 1-phosphate binding
Xenopus laevis, Gene Ontology annotations

Binding to ceramide 1-phosphate.

Identifier: GO:1902387
Parent terms: is a phospholipid binding; is a anion binding; is a ceramide binding
Aspect: molecular function
Evidence codes: ISS sequence or structural similarity

Genes annotated directly (1):
- cptp.L (ceramide-1-phosphate transfer protein L homeolog): enables, ISS
